negative regulation of endoplasmic reticulum calcium ion concentration
Homo sapiens, Gene Ontology annotations

Any process that decreases the concentration of calcium ions in the endoplasmic reticulum.

Identifier: GO:0032471
Synonyms: endoplasmic reticulum calcium ion concentration reduction; ER calcium ion concentration reduction; reduction of calcium ion concentration in endoplasmic reticulum; reduction of calcium ion concentration in ER; reduction of endoplasmic reticulum calcium ion concentration; reduction of ER calcium ion concentration
Parent terms: is a endoplasmic reticulum calcium ion homeostasis
Aspect: biological process
Evidence codes: IBA biological aspect of ancestor; IEA electronic annotation; IMP mutant phenotype

Genes annotated directly (4):
- TGM2 (transglutaminase 2): involved in, IMP PMID:24349085; IEA
- THADA (THADA armadillo repeat containing): involved in, IMP PMID:28399403; IBA
- RAP1GDS1 (Rap1 GTPase-GDP dissociation stimulator 1): involved in, IMP PMID:24349085
- ATP2A1 (ATPase sarcoplasmic/endoplasmic reticulum Ca2+ transporting 1): involved in, IMP PMID:11402072; IMP PMID:19061639
